morphogenesis of a branching structure
Mus musculus, Gene Ontology annotations

The process in which the anatomical structures of branches are generated and organized. A branch is a division or offshoot from a main stem. Examples in animals would include blood vessels, nerves, lymphatics and other endothelial or epithelial tubes.

Identifier: GO:0001763
Synonyms: branching morphogenesis
Parent terms: is a anatomical structure morphogenesis; is a multicellular organismal process
Child terms with annotated genes: branching morphogenesis of a nerve (6); morphogenesis of a branching epithelium (206)
Aspect: biological process
Evidence codes: IBA biological aspect of ancestor; IDA direct assay; IEA electronic annotation; IEP expression pattern; IMP mutant phenotype; ISO sequence orthology; ISS sequence or structural similarity

Genes annotated directly (12):
- Col13a1 (collagen, type XIII, alpha 1): involved in, IEP PMID:11470398
- Cripto (cripto, EGF-CFC family member): involved in, IDA PMID:11133982
- Ctnnd2 (catenin delta 2): acts upstream of or within, IDA PMID:17097608
- Ermn (ermin, ERM-like protein): acts upstream of or within, IDA PMID:16421295 | involved in, IBA
- Fignl2 (fidgetin-like 2): involved in, ISS
- Foxf1 (forkhead box F1): involved in, IEA; ISO
- Ihh (Indian hedgehog): acts upstream of or within, IMP PMID:11044404
- Notch4 (notch 4): involved in, IMP PMID:11344305
- Prdm1 (PR domain containing 1, with ZNF domain): acts upstream of or within, IMP PMID:24821700
- Setd2 (SET domain containing 2): acts upstream of or within, IMP PMID:20133625
- Tcf21 (transcription factor 21): acts upstream of or within, IMP PMID:10572052
- Tgfb1 (transforming growth factor, beta 1): involved in, ISO; IEA

Further genes annotated to more specific terms (206):
Acvr1, Adamts16, Adm, Agt, Ahr, Angpt1, Ar, Areg, B4galt1, Bcl2, Bmp2, Bmp4, Bmp7, Btbd7, Btrc, Casr, Ccl11, Cd44, Celsr1, Cited1, Clic4, Col4a1, Csf1, Csmd1, Ctnnb1,
Ctnnbip1, Ctsh, Ctsz, Cxcl12, Cxcr4, Dag1, Dchs1, Dchs2, Ddr1, Dicer1, Dlg1, Dlg5, Dll4, Dlx2, Drd2, Dspp, Edn1, Ednra, Egf, Eng, Epha2, Epha7, Esr1, Esrp1, Esrp2,
Etv4, Ext1, Eya1, Fat4, Fem1b, Fgf1, Fgf10, Fgf13, Fgf2, Fgf7, Fgf8, Fgfr1, Fgfr2, Flt1, Foxa1, Foxa2, Foxc2, Foxd1, Frs2, Fzd5, Gbx2, Gcm1, Gdf2, Gdf7, Gdnf,
Gli2, Gli3, Gna13, Gpc3, Grb2, Greb1l, Grhl2, Gzf1, Hhex, Hhip, Hmga2, Hnf1b, Hoxa11, Hoxa13, Hoxa5, Hoxb13, Hoxd11, Hoxd13, Hs3st3a1, Hs3st3b1, Igf1, Il10, Il6, Ilk, Kdm5b,
Kdr, Kras, Lama1, Lama5, Lef1, Lhx1, Llgl2, Lrp5, Lrp6, Med1, Met, Mgp, Mks1, Mmp14, Msx2, Myc, Mycn, Ncoa3, Nfatc1, Nfatc3, Nfatc4, Nkx2-1, Nkx3-1, Nog, Notch1,
Npnt, Nrarp, Nrp1, Pak1, Pax2, Pax8, Pbx1, Pdgfb, Pgf, Pgr, Phb2, Pitx2, Pkd1, Pkd2, Pkhd1, Plxna1, Plxnd1, Pml, Ppp1ca, Ppp3r1, Prox1, Pspn, Ptch1, Pxn, Rasip1,
Rbm15, Rdh10, Rere, Rspo2, Rspo3, Sall1, Sema3a, Sema3c, Sema3e, Sema5a, Sfrp1, Sfrp2, Shh, Six1, Slc12a2, Slit2, Smad4, Socs3, Sox10, Sox2, Sox8, Sox9, Spint1, Spint2, Spry1,
Spry2, Src, Srf, St14, Stk4, Tbx1, Tbx2, Tbx20, Tbx3, Tek, Tfap2c, Tgfbr2, Tgm2, Tie1, Timeless, Tmed2, Tmem59l, Tmem67, Tmtc3, Tnc, Trp63, Vangl2, Vdr, Vegfa, Wnt1,
Wnt4, Wnt5a, Wnt6, Wnt9b, Wt1, Yap1
